Organism: Homo sapiens
Source: Enrichr library Azimuth 2023
Set type: marker genes of a cell type
Resource: https://azimuth.hubmapconsortium.org/

Genes (9):
FGFR3 GJA1 LRP4-AS1 NKAIN3 OBI1-AS1 OPALIN RYR3 SLC1A2 TRIM59

Gene list: Motor Cortex-cluster-OPALIN+ LRP4-AS1+ Layer 3-6 Oligodendrocyte
